GO term: visual perception
Species: Mus musculus
Database: Gene Ontology annotations
Description: The series of events required for an organism to receive a visual stimulus, convert it to a molecular signal, and recognize and characterize the signal. Visual stimuli are detected in the form of photons and are processed to form an image.
Identifier: GO:0007601
Synonyms: sense of sight; sensory visual perception; vision
Parent terms: is a sensory perception of light stimulus
Child terms with annotated genes: detection of light stimulus involved in visual perception (26)
Aspect: biological process
Evidence codes: IBA biological aspect of ancestor; IDA direct assay; IEA electronic annotation; IGI genetic interaction; IMP mutant phenotype; ISO sequence orthology; ISS sequence or structural similarity; NAS non-traceable author statement; TAS traceable author statement

Genes annotated directly (81):
- Abca4 (ATP-binding cassette, sub-family A member 4): acts upstream of or within, IMP PMID:10412977 | involved in, IEA
- Adgrv1 (adhesion G protein-coupled receptor V1): acts upstream of or within, IMP PMID:16775142 | involved in, IBA
- Bbs1 (Bardet-Biedl syndrome 1): acts upstream of or within, IMP PMID:38155679
- Bbs10 (Bardet-Biedl syndrome 10): acts upstream of or within, IMP PMID:36125046; IMP PMID:36700052; IMP PMID:38155679
- Cabp1 (calcium binding protein 1): involved in, IMP PMID:27822497; IBA; IEA
- Cabp2 (calcium binding protein 2): involved in, IMP PMID:27822497; IBA; IEA
- Cabp4 (calcium binding protein 4): involved in, IBA; IEA; ISO
- Cabp5 (calcium binding protein 5): involved in, IBA; IEA
- Cacna1f (calcium channel, voltage-dependent, alpha 1F subunit): acts upstream of or within, IMP PMID:16155113 | involved in, IEA; ISO
- Cacnb2 (calcium channel, voltage-dependent, beta 2 subunit): acts upstream of or within, IMP PMID:11980879
- Cfh (complement component factor h): acts upstream of or within, IMP PMID:17517971; IMP PMID:25991857 | involved in, IMP PMID:17921253
- Chrnb2 (cholinergic receptor nicotinic beta 2 subunit): acts upstream of or within, IMP PMID:11344259; IMP PMID:15456819
- Cln5 (ceroid-lipofuscinosis, neuronal 5): acts upstream of or within, IMP PMID:15459177
- Cln6 (ceroid-lipofuscinosis, neuronal 6): acts upstream of or within, IMP PMID:9600738
- Cln8 (CLN8 transmembrane ER and ERGIC protein): acts upstream of or within, IMP PMID:7668363; IMP PMID:7683855; IMP PMID:8125718; IMP PMID:8282051
- Cngb1 (cyclic nucleotide gated channel beta 1): involved in, IMP PMID:22802073; IEA; ISO
- Crb1 (crumbs family member 1, photoreceptor morphogenesis associated): acts upstream of or within, IMP PMID:15316081 | involved in, IMP PMID:12915475
- Cryba4 (crystallin, beta A4): involved in, IBA; IEA; ISO
- Crybb2 (crystallin, beta B2): acts upstream of or within, IMP PMID:7363969 | involved in, IBA
- Crygc (crystallin, gamma C): involved in, IBA; IEA; ISO
- Crygd (crystallin, gamma D): involved in, IBA; ISO
- Cryge (crystallin, gamma E): involved in, IBA; ISO
- Crygf (crystallin, gamma F): involved in, IBA; ISO
- Elfn1 (leucine rich repeat and fibronectin type III, extracellular 1): acts upstream of or within, IMP PMID:36179691
- Epas1 (endothelial PAS domain protein 1): acts upstream of or within, IMP PMID:15728559
- Gabrr2 (gamma-aminobutyric acid type A receptor subunit rho 2): acts upstream of or within, IMP PMID:12019334
- Gjc1 (gap junction protein, gamma 1): acts upstream of or within, IMP PMID:15659592
- Gjd2 (gap junction protein, delta 2): acts upstream of or within, IMP PMID:15659592
- Glra1 (glycine receptor, alpha 1 subunit): acts upstream of or within, IMP PMID:17114051
- Glrb (glycine receptor, beta subunit): acts upstream of or within, IMP PMID:1338094
- Gnat1 (G protein subunit alpha transducin 1): acts upstream of or within, IMP PMID:16603466; TAS PMID:2499043; IGI with Gnat2 PMID:30111842 | involved in, IEA; ISO
- Gnat2 (G protein subunit alpha transducin 2): acts upstream of or within, IMP PMID:17515894; TAS PMID:2499043; IMP PMID:29518352; IGI with Gnat1 PMID:30111842 | involved in, IEA; ISO
- Gpatch11 (G patch domain containing 11): involved in, IMP PMID:39572588; IBA
- Gpr179 (G protein-coupled receptor 179): involved in, IMP PMID:24114537; IMP PMID:33922602; ISO
- Grm6 (glutamate receptor, metabotropic 6): involved in, TAS PMID:10087070
- Guca1a (guanylate cyclase activator 1a (retina)): acts upstream of or within, IMP PMID:11493703; IMP PMID:15173221 | involved in, IBA; IEA
- Guca1b (guanylate cyclase activator 1B): acts upstream of or within, IMP PMID:11493703; IMP PMID:15173221 | involved in, IBA; IEA; ISO
- Hsf4 (heat shock transcription factor 4): acts upstream of or within, IMP PMID:16595169
- Kcnj10 (potassium inwardly-rectifying channel, subfamily J, member 10): acts upstream of or within, IMP PMID:10908613; IMP PMID:15359216
- Kcnk9 (potassium channel, subfamily K, member 9): involved in, IMP PMID:36070380
- Lamb2 (laminin, beta 2): acts upstream of or within, IGI with Lamc3 PMID:19907020
- Lamc3 (laminin gamma 3): acts upstream of or within, IGI with Lamb2 PMID:19907020
- Lrit1 (leucine-rich repeat, immunoglobulin-like and transmembrane domains 1): acts upstream of or within, IMP PMID:29590622; IMP PMID:29590623
- Lrit3 (leucine-rich repeat, immunoglobulin-like and transmembrane domains 3): acts upstream of or within, IMP PMID:24598786
- Lypd6 (LY6/PLAUR domain containing 6): acts upstream of or within, IDA PMID:32467358
- Mfrp (membrane frizzled-related protein): acts upstream of or within, IMP PMID:12140190
- Mip (major intrinsic protein of lens fiber): acts upstream of or within, IMP PMID:11773604
- Myo5a (myosin VA): acts upstream of or within, IMP PMID:15316067
- Myo7a (myosin VIIA): acts upstream of or within, IMP PMID:11222540; IMP PMID:15316067 | involved in, ISS; IEA; ISO
- Ndufs4 (NADH:ubiquinone oxidoreductase core subunit S4): acts upstream of or within, IMP PMID:25652399
- Nob1 (NIN1/RPN12 binding protein 1 homolog): acts upstream of or within, IMP PMID:22937111
- Nr2e1 (nuclear receptor subfamily 2, group E, member 1): acts upstream of or within, IMP PMID:10706625; IMP PMID:16702404
- Nxnl2 (nucleoredoxin-like 2): acts upstream of or within, IMP PMID:22343139 | involved in, IBA
- Nyx (nyctalopin): acts upstream of or within, IMP PMID:12506099; IMP PMID:15359216 | involved in, IEA; ISO
- Olfm2 (olfactomedin 2): acts upstream of or within, IMP PMID:25218043
- Opn4 (opsin 4 (melanopsin)): involved in, IMP PMID:22051675; IMP PMID:30017393; IEA
- Pax6 (paired box 6): acts upstream of or within, IMP PMID:38155679
- Pcdh15 (protocadherin 15): acts upstream of or within, IMP PMID:16799054 | involved in, IBA
- Pdcl (phosducin-like): acts upstream of or within, IMP PMID:23637185
- Pde6c (phosphodiesterase 6C, cGMP specific, cone, alpha prime): acts upstream of or within, IMP PMID:22937111 | involved in, IBA; IEA; ISO
- Ppt1 (palmitoyl-protein thioesterase 1): acts upstream of or within, IMP PMID:15649713
- Rcvrn (recoverin): acts upstream of or within, IMP PMID:15173221
- Rd3 (retinal degeneration 3): involved in, IMP PMID:8486383
- Rdh10 (retinol dehydrogenase 10 (all-trans)): acts upstream of or within, ISO PMID:12407145
- Rdh11 (retinol dehydrogenase 11): involved in, IMP PMID:15790565
- Rdh12 (retinol dehydrogenase 12): involved in, IMP PMID:17032653; IEA; ISO
- Rdh8 (retinol dehydrogenase 8): acts upstream of or within, IMP PMID:15755727
- Rho (rhodopsin): acts upstream of or within, IMP PMID:22937111 | involved in, IEA; ISO
- Rpe65 (retinal pigment epithelium 65): acts upstream of or within, IMP PMID:11897783
- Rpgr (retinitis pigmentosa GTPase regulator): acts upstream of or within, IMP PMID:12651948 | involved in, ISS; IBA; ISO
- Rpgrip1 (retinitis pigmentosa GTPase regulator interacting protein 1): acts upstream of or within, IMP PMID:12651948
- Rs1 (retinoschisis (X-linked, juvenile) 1 (human)): acts upstream of or within, IMP PMID:38155679 | involved in, IEA; ISO
- Slc38a8 (solute carrier family 38, member 8): acts upstream of or within, IMP PMID:37862028
- Slc4a10 (solute carrier family 4, sodium bicarbonate cotransporter-like, member 10): involved in, IMP PMID:23056253
- Slc4a7 (solute carrier family 4, sodium bicarbonate cotransporter, member 7): acts upstream of or within, IMP PMID:12808454
- Slitrk6 (SLIT and NTRK-like family, member 6): acts upstream of or within, IMP PMID:23543054
- Sox14 (SRY (sex determining region Y)-box 14): acts upstream of or within, IMP PMID:22920256
- Th (tyrosine hydroxylase): involved in, IMP PMID:16445854
- Vsx1 (visual system homeobox 1): acts upstream of or within, IMP PMID:15043821
- Wfs1 (wolframin ER transmembrane glycoprotein): involved in, NAS PMID:18613120; ISS; IEA; ISO
- Zic2 (zinc finger protein of the cerebellum 2): involved in, IMP PMID:13678579; IMP PMID:20676059

Genes annotated directly: involved in, IBA (10):
- Cryba1 (crystallin, beta A1)
- Gucy2f (guanylate cyclase 2f)
- Crybg3 (beta-gamma crystallin domain containing 3)
- Crybb3 (crystallin, beta B3)
- Cryba2 (crystallin, beta A2)
- Cryga (crystallin, gamma A)
- Crygs (crystallin, gamma S)
- Crygb (crystallin, gamma B)
- Crybb1 (crystallin, beta B1)
- Crygn (crystallin, gamma N)

Genes annotated directly: involved in, IEA (11):
- Gja3 (gap junction protein, alpha 3)
- Gprc5c (G protein-coupled receptor, family C, group 5, member C)
- Grk1 (G protein-coupled receptor kinase 1)
- Impg1 (interphotoreceptor matrix proteoglycan 1)
- Impg2 (interphotoreceptor matrix proteoglycan 2)
- Opn1mw (opsin 1 (cone pigments), medium-wave-sensitive (color blindness, deutan))
- Opn5 (opsin 5)
- Prph2 (peripherin 2)
- Rgr (retinal G protein coupled receptor)
- Rom1 (rod outer segment membrane protein 1)
- Rrh (retinal pigment epithelium derived rhodopsin homolog)

Genes annotated directly: involved in, IEA; ISO (13):
- Col1a1 (collagen, type I, alpha 1)
- Slc24a1 (solute carrier family 24 (sodium/potassium/calcium exchanger), member 1)
- Cngb3 (cyclic nucleotide gated channel beta 3)
- Gucy2e (guanylate cyclase 2e)
- Pde6g (phosphodiesterase 6G, cGMP-specific, rod, gamma)
- Opn1sw (opsin 1 (cone pigments), short-wave-sensitive (color blindness, tritan))
- Pde6h (phosphodiesterase 6H, cGMP-specific, cone, gamma)
- Col11a1 (collagen, type XI, alpha 1)
- Cnga1 (cyclic nucleotide gated channel alpha 1)
- Cryaa (crystallin, alpha A)
- Opa3 (optic atrophy 3)
- Pde6b (phosphodiesterase 6B, cGMP, rod receptor, beta polypeptide)
- Col2a1 (collagen, type II, alpha 1)

Genes annotated directly: involved in, ISO (5):
Trpm1, Cnga3, Pde6a, Dnajc19, Rab28

Genes annotated directly: involved in, ISS; IEA; ISO (4):
- Atf6 (activating transcription factor 6)
- Bbs2 (Bardet-Biedl syndrome 2)
- Opa1 (OPA1, mitochondrial dynamin like GTPase)
- Dram2 (DNA-damage regulated autophagy modulator 2)

Further genes annotated to more specific terms (16):
Atp8a2, Best1, Cacna2d4, Cacnb4, Ccdc66, Cep250, Gja10, Gnat3, Pcare, Prcd, Rbp4, Reep6, Rgs9bp, Sema5a, Sema5b, Tulp1
